# alsterpaullone

Organism: Homo sapiens
Source: DSigDB
Evidence: ChEMBL activity

Targets (1):
- NFE2L2 (NFE2 like bZIP transcription factor 2): Potency 2310.9 nM
